Organism: Homo sapiens
Source: Harmonizome dataset DisGeNET Gene-Phenotype Associations
Set type: phenotype
Association: gene-phenotype associations curated from genetic association studies
Measurement: genetic association by data aggregation from genome-wide association and other genetic association studies

Genes (17):
CNTN3, PMP22, ADRB2, CD46, KCNS1, CFH, ROM1, COMT, IL1RN, ACR, IL1B, IL1A, CFI, SFTPA1, CCL20, TNF, CXCL8

Set: Shoulder Pain
Link: https://www.disgenet.org/browser/0/1/0/C0037011
